Organism: Homo sapiens
Source: miEAA, miRWalk GO mature

microRNAs (17):
hsa-miR-1229-3p, hsa-miR-124-3p, hsa-miR-149-5p, hsa-miR-15b-5p, hsa-miR-186-5p, hsa-miR-18a-3p, hsa-miR-192-5p, hsa-miR-193b-3p, hsa-miR-222-3p, hsa-miR-24-3p, hsa-miR-26b-5p, hsa-miR-330-5p, hsa-miR-34a-5p, hsa-miR-615-3p, hsa-miR-92a-3p, hsa-miR-93-3p, hsa-miR-941

microRNA set: GO0005087 ran guanyl nucleotide exchange factor activity
